Congenital posterior urethral valves
Homo sapiens, Enrichr library DisGeNET

Set type: genes associated with a disease
Resource: https://www.disgenet.org

Genes (9):
ACE ACE2 AGT CHRM3 H19 HBHR IGF2 REN SLC3A1
